Set: PMC4162962-12864 2014 6433 MOESM4 ESM.xls-Up-regulated-Unnamed 1
Species: Homo sapiens
Database: Enrichr library Rummagene signatures
Study: PMC4162962
Set type: gene sets mined from supplementary tables of open-access papers
Resource: https://rummagene.com/

Labelled up (780):
AARS1, AARSD1, ABCD4, ABHD1, ACAT1, ACAT2, ACOT8, ACY1, AGPAT5, AHCYL1, AIMP1, AKAP8, AKIRIN1, ALYREF, AMIGO2, AMT, ANGPTL1, ANKFY1, ANKRD54, AOAH, APC2, APEX1, APPBP2, AQP11, ARFGAP3,
ASAP2, ATAD3A, ATAD3B, ATAD3C, ATF3, ATF4, ATG4D, ATOSB, ATP1B3, ATP23, ATP5F1A, ATP5F1B, ATP5F1E, ATP5F1EP2, ATP5MC1, ATP5MC2, ATP5MF, ATP5MG, ATP5MGL, ATP6V1A, ATP6V1C2, ATP6V1D, ATP6V1E1, ATXN7L3, ATXN7L3B,
AURKAIP1, B3GAT2, B3GNT2, BABAM1, BAD, BAG5, BCKDHA, BCO2, BICDL2, BLOC1S2, BLVRB, BOLA1, BRD2, BSG, BTG1, BTN2A1, BTN2A2, BTN2A3P, BZW1, BZW2, CAD, CAMK2N2, CAND2, CAP1, CAPRIN1,
CASP3, CBR4, CCDC30, CCDC59, CCDC68, CCDC78, CCN2, CCNC, CCNE1, CCNL1, CCT3, CCT4, CCT6A, CDC37, CDH1, CDK9, CEBPD, CEP95, CEPT1, CFB, CHD1L, CHD2, CIAO2A, CKMT1A, CKMT1B,
CLCN2, CLDN6, CLIC3, CLK1, CLTA, CNOT9, COA8, COMMD1, COPS5, CORO2A, COTL1, COX20, COX4I1, COX5A, COX6B1, COX7A2, COX7A2P2, COX8A, COXFA4, CPSF4, CRYZ, CSNK1A1, CTBP1, CTSH, CUL2,
CWC25, CYC1, CYFIP1, CYTH2, DAP3, DAPP1, DAZAP2, DBF4, DDB2, DDOST, DDX18, DDX27, DDX39B, DDX47, DDX55, DESI2, DHPS, DHRS11, DHX9, DIABLO, DIMT1, DMAC2, DNAAF2, DNAI2, DNAJC2,
DND1, DPPA2, DPYSL2, DUOXA2, DUSP1, EEF1A1, EEF1A1P5, EEF1B2, EEF1D, EEF1G, EEF2, EEF2KMT, EI24, EIF1AX, EIF1AY, EIF2B1, EIF2B5, EIF2S1, EIF2S2, EIF3D, EIF3F, EIF3G, EIF3H, EIF3I, EIF3K,
EIF4E2, EIF5, EIF5A, EIF5AL1, EIF6, ELAPOR1, ELL2, ELOB, ELOVL6, EMC6, EMG1, EML5, ERCC1, ERCC8, ETFB, ETFBKMT, ETNPPL, EVL, EXOC3, F11R, FAF2, FAM204A, FAM20B, FAM78A, FAM86B1,
FAM86B2, FANCI, FAU, FBL, FBXO42, FBXO47, FBXW12, FBXW4, FGFR4, FKBP3, FOLR1, FOXE3, G3BP1, GABARAPL1, GABARAPL3, GALM, GALT, GART, GAS1, GATA6, GBA1, GBA2, GGCX, GLB1, GLB1L,
GLIPR1, GLIPR2, GLIS1, GLS2, GLT8D1, GM2A, GNAT1, GNL3L, GNMT, GOLGA5, GOLT1A, GPATCH4, GPCPD1, GPD1L, GPI, GPKOW, GPLD1, GPN1, GPNMB, GPR151, GPRC5C, GRAMD1A, GRB2, GTF2H1, GZF1,
H2AZ1, H2BC5, H3-3A, H3-5, HAT1, HAX1, HCN2, HDAC1, HEATR5A, HEBP1, HEXIM1, HIPK3, HMGCR, HNRNPA1, HNRNPA1L2, HNRNPA1L3, HNRNPAB, HNRNPH1, HNRNPK, HSD17B11, HSPA8, HSPA9, HSPB1, HSPD1, HUWE1,
IDH3B, IER2, IGF2BP1, IGSF10, IL17D, IL18, IL27, IL2RG, IMP4, INTS8, IPO7, IRF3, ITM2B, JRK, JUP, KARS1, KAT2B, KAT5, KATNAL2, KCTD1, KCTD19, KCTD20, KDM2A, KDM5B, KDM6A,
KIAA1217, KIF20A, KLF10, KLF17, KLF4, KLHL35, KPNA3, KRI1, KRR1, LAMA5, LAMB1, LARP4, LCLAT1, LGALS7, LGALS7B, LIX1, LONP1, LPCAT3, LRATD2, LRFN4, LRRC30, LUC7L, LYPLA1, MAGED1, MAMLD1,
MANF, MAP3K1, MAP3K12, MAP3K15, MAP6D1, MAP7D2, MAP7D3, MAPK1IP1L, MARCKS, MARCKSL1, MARVELD1, MASP2, MBTPS1, MCC, MEAF6, METTL23, MIX23, MOB3B, MOG, MPI, MPZL2, MRPL11, MRPL16, MRPL17, MRPL21,
MRPL22, MRPL24, MRPL55, MRPL9, MRPS14, MRPS15, MRPS17, MRPS33, MRS2, MRTO4, MS4A8, MSH6, MSL1, MTA2, MTHFD1L, MTMR7, MTSS1, MTX1, MYL6, MYO19, NAALAD2, NANOG, NANOGP1, NANOGP8, NANOS1,
NAP1L1, NDRG1, NDUFA13, NDUFA5, NDUFA6, NDUFA9, NDUFB10, NDUFB8, NDUFB9, NDUFS5, NDUFV1, NDUFV3, NEK6, NELFE, NEXN, NFATC3, NFS1, NFYA, NGRN, NHP2, NHSL3, NIPA2, NLRP12, NME1, NMNAT1,
NOA1, NOL11, NOL7, NOL9, NOLC1, NONO, NOP16, NOP53, NOP56, NOP58, NOS3, NPC2, NR2C2AP, NSFL1C, NUDC, NUP210L, OGN, OSTC, OTUB1, OVOL2, PA2G4, PAFAH1B1, PAK1IP1, PARD3, PCP2,
PDE6A, PDGFRA, PDHB, PDZD9, PDZK1, PDZK1P1, PEX10, PEX19, PFKFB4, PGAM1, PGAM4, PGPEP1L, PGR, PHB1, PHF5A, PHKG1, PHOSPHO1, PHYKPL, PIAS3, PIGW, PIH1D1, PLAC8, PLK4, PLPBP, PLPP3,
PNP, POFUT2, POLE4, POLR1F, POLR2B, POLR2F, POLR2K, POLR3F, POLR3GL, POU5F1, POU5F1B, PPAT, PPIA, PPIL1, PPIL3, PPM1K, PPP1CA, PPP2R5D, PRDM14, PREB, PRELID1, PRKCG, PRNP, PRRC2C, PSMA1,
PSMA7, PSMB3, PSMB4, PSMB5, PSMB6, PSMB7, PSMC2, PSMC3, PSMC5, PSMD2, PSMD3, PSMD7, PSME1, PTGES3, PTGES3L-AARSD1, PUF60, PUM1, PUS3, PUS7, PUSL1, QRSL1, RAB20, RAB26, RAB34, RACK1,
RAD54L, RAD9A, RAN, RANGAP1, RBBP6, RBM10, RBM14, RBM14-RBM4, RBM4, RBM47, RBMS2, RBMX, RCSD1, RECQL, REEP3, REEP5, RELL1, REST, RETSAT, RIIAD1, RMND1, RND3, RNF168, RNF181, ROCK2,
RP9, RPA2, RPGRIP1, RPL10A, RPL11, RPL13, RPL13A, RPL14, RPL15, RPL17, RPL18, RPL18A, RPL19, RPL22, RPL22L1, RPL23, RPL24, RPL26, RPL26L1, RPL27, RPL27A, RPL28, RPL29, RPL3, RPL30,
RPL31, RPL32, RPL34, RPL36, RPL36A, RPL37, RPL37A, RPL37AP8, RPL38, RPL4, RPL5, RPL6, RPL8, RPL9, RPLP0, RPLP0P6, RPLP1, RPN1, RPN2, RPS10, RPS11, RPS12, RPS13, RPS14, RPS15,
RPS15A, RPS16, RPS17, RPS18, RPS19, RPS2, RPS20, RPS23, RPS24, RPS26, RPS26P11, RPS27, RPS27A, RPS28, RPS29, RPS3, RPS3A, RPS4X, RPS5, RPS6, RPS7, RPS8, RPS9, RPSA, RPSA2,
RSPH9, RUBCNL, RWDD1, SASH1, SCAF11, SCAMP3, SCO1, SDC4, SDF2, SDHB, SEC24C, SELENOS, SENP2, SENP5, SEPHS1, SEPHS2, SERINC4, SETD2, SF3B3, SF3B5, SFPQ, SFXN1, SGK1, SIGMAR1, SIRAL1,
SLA2, SLC23A1, SLC24A5, SLC25A3, SLC25A37, SLC28A2, SLC2A14, SLC2A3, SLC30A2, SLC31A1, SLC35E1, SLC5A10, SLC5A12, SLC5A6, SLC7A6OS, SLC9A6, SLCO1A2, SMARCC2, SMARCD2, SNRNP200, SNRNP25, SNRPB, SNRPD2, SNTA1, SNU13,
SNX1, SNX17, SNX22, SNX5, SPARC, SPATA7, SPC24, SPPL2B, SRD5A1, SRRM2, SRSF1, SRSF3, SRSF5, SSB, SSBP1, SSR2, SSR4, STARD7, STARD9, SULT1C3, SULT1C4, SUPT4H1, SURF1, SYN1, SYNE1,
SYVN1, TACSTD2, TAF11, TAF5, TAF8, TAF9, TASOR2, TAX1BP3, TBC1D4, TCF19, TERF2IP, TFAM, TFAP2C, TFDP2, TFRC, TGFBI, THOC1, TIMM50, TIPE1, TKT, TLCD1, TLNRD1, TMA7, TMA7B, TMBIM6,
TMCO6, TMED1, TMED2, TMED6, TMEM126A, TMEM150A, TMEM170A, TMEM179B, TMSB10, TMUB2, TNFRSF13B, TNPO3, TOMM20, TPM3, TPM4, TPT1, TPT1P8, TRA2B, TRIML2, TRMT10C, TTI2, TUBA1C, TUBB2B, TUFM, TUT7,
TXN2, TXNDC17, TXNRD1, TYW3, U2AF1, UBA52, UBE2C, UBE2L3, UBE2L5, UCK2, UFC1, UQCR10, UQCR11, UQCRC1, UQCRC2, USP12, UTP11, VAMP8, VCP, VMA22, VMP1, VPS28, VTI1B, VWA5B2, WBP2,
WDR24, WDR38, WDR43, WDR6, WDR77, WDR82, WHAMM, WWTR1, XPC, XPO4, XPO5, YIPF3, YTHDF2, YY1, ZBTB35, ZCCHC17, ZFAND2B, ZNF107, ZNF146, ZNF208, ZNF266, ZNF3, ZNF394, ZNF410, ZNF561,
ZNF562, ZNF729, ZNF91, ZNF99, ZNRF1
